Retinopathy of prematurity ORPHA:90050
Homo sapiens, Enrichr library Orphanet Augmented 2021

Set type: genes associated with a disease
Resource: http://www.orphadata.org/

Genes (103):
MID1, YAP1, FKBP9, FNDC4, PLPP3, PHLDB1, TEAD3, KANK2, LRIG3, SH3D19, TJP1, CD276, CNOT12, ARHGEF17, TEAD1, KIAA1217, DDAH1, ADCY6, NR2F1, ERRFI1, LAMB1, COL4A2, FERMT2, DAG1, OBSL1,
KIRREL1, LRP6, SEMA3F, DOCK6, LRP5, RHBDF1, LAMB2, PPIC, LRP4, EGFR, LGR4, FAT1, TBC1D16, PTPN21, GNA11, PLXNB1, DENND2B, CADPS2, RND3, PARVA, WWTR1, FKBP10, PARD3B, EPB41L1, MTSS2,
CDC42BPA, CAP2, TNS2, NFIB, RAI14, AMOTL2, TANC1, COL4A5, CHST3, LAMC1, NCKAP1, LIMCH1, PCGF2, CTNND1, APBB2, PTPRF, CCND1, LAMA5, PRRG1, PLS3, DAB2IP, SMARCA1, MAGI1, PACSIN3, ANTXR1,
PTPRU, NDP, NAV2, ENAH, GPC1, LIFR, SPRY4, VWA1, KITLG, CDR2L, BCAR1, GNG12, NES, CASKIN2, SCARA3, S100A16, MPDZ, CEP170B, CPE, DOCK1, FZD4, NR2F2, UNC13B, HSPG2, RBFOX2,
CCN1, HSPA12A, PTPRG
